NR2E1 (nuclear receptor subfamily 2 group E member 1)
Homo sapiens, ChEA3 tissue library, ovary

Content: genes co-expressed with the factor in samples of this tissue

Co-expressed genes (300):
SLC9A3P1, PCDHB14, SPHAR, TMC6, RP11-735A19.2, CTD-2533K21.3, LMNTD2, RAMP3, NXT1P1, RP11-99E15.3, PGAM5P1, MTND3P4, SOX14, ALG1L3P, NKX2-2, ACHE, RFPL2, MOS, RP11-206P5.2, PRAMEF12, NONOP2, ZNF317P1, PCMTD1P2, DMRTC2, PCMTD1P1,
RP11-560G2.2, SAA3P, FOXN3P1, DCP1B, AC096582.9, BMF, RP11-278L15.6, BTF3P10, NMRK1, SLITRK2, SKA1, LIN28AP1, HOXD12, LRFN5, AC098831.4, SAPCD2P3, PCDHGC5, APOA4, SPATA6, RP11-342M1.7, JUND, BSCL2, FBRSL1, OXCT2P1, CLIP1,
CLC, TAC4, NPBWR1, POM121L1P, CD72, CPAMD8, TGM7, MSANTD1, PIF1, PPP1R1C, VAX1, MGAT4C, ELFN1, CEBPB, AKAP6, CICP19, RP11-190A12.7, SH2B1, ACP5, TPI1P1, OR4A3P, UNC5A, TMEM127, PAICSP5, ZMYND15,
RP11-546B8.6, PLEKHA2, ZNF675, DNM1P47, HMCN2, THAP12P9, PEX16, MIGA1, PHYHIP, AC145141.1, FCAR, TNFRSF1B, KRTAP5-9, FAM180B, ACTG2, KB-1592A4.16, BUB1P1, RP11-307N16.6, RP11-686D22.10, C10orf71, ZNF366, CYCSP45, FOXN3, LLNLR-304A6.2, CD52,
MPEG1, AC255361.1, RP5-875H3.2, C2orf81, OR5BD1P, H4C12, RP11-401E5.2, NRDE2, CATSPER4, KRT18P59, RPL13AP3, RTP2, RP11-212J19.1, UBASH3A, CADM3, AC083875.2, TFEB, CHRDL2, SMCO3, MYH11, MARK2P8, RAD9B, LRRC27, VPS37B, RP4-569D19.5,
GBP5, RP11-753B7.2, RP11-98L5.5, SRSF7, PSMB3P2, DES, RP1-37E16.12, IZUMO1, H2AC15, TOX3, DGKA, CRP, SEPTIN3, CPN1, DNAL1, RP5-966M1.6, PEX14, GNPTAB, MARK3P3, GATM, RP11-552E4.2, GTPBP3, RP11-872D17.8, RP11-260N14.1, PSMA2P1,
BRAF, PRODH2, RP11-3M1.3, LDB2, YME1L1P1, CUX2, EEF1A1P13, AC241585.1, LZTS1, GRB10, RP11-332L8.1, APOOP3, CNR1, JOSD2, APLNR, TMPRSS5, C2orf69P3, EEF1A1P9, HTRA3, PABPC1P9, SPANXN5, RP11-136I14.3, ESAM, RP11-475E11.9, RP3-343K2.4,
UGT1A7, MTCO1P9, H3P4, RP11-424E7.6, ZSWIM5P3, MRPL53, LILRP2, SH3GL1P3, MFAP1P1, RP11-451F14.1, OR52U1P, GS1-531I17.2, MRPL53P1, CXCR5, CTC-281F24.3, MYO7A, SLC16A13, PDLIM2, PLVAP, ZFY, DYRK1A, ELMO2, RPL36P2, RP11-162P23.2, MTCO2P21,
AMIGO3, MSMP, OLFML2A, RP11-108N13.1, HEMGN, PPP1R13L, RP11-248J23.5, ACE, CEACAM1, ARHGEF10L, DUSP21, MTND3P10, IQSEC1, ATXN7L2, HTR2A, SH2B2, FAM78B, RP11-188I24.1, TRBV5-1, AGPAT3, XDH, RP11-136C24.3, SYT6, ELMO1, RP11-272L13.4,
MTCYBP32, GAPDHP76, RPLP0P2, AC010900.2, SPATA2P1, MGMT, GNAZ, BMPR1AP1, DAB1, MARCHF2, SPSB2, WNT2B, HSPB1, HINT3, ACTN4, SHANK3, SEPHS1P7, SLC35C1, TM4SF4, RRP9, RWDD2A, LMO2, RCOR3, SMC1A, AMD1P4,
ASPG, RP3-455H14.1, BMERB1, CDH8, CTD-2014N11.3, SF1, MARK2P12, CYP17A1, RAB28P5, SLC22A8, ST13P5, OLR1, RGL4, RP11-235E17.2, MRPS35P3, KCNN2, BGN, FGFR3, KRT8P34, RP11-340M11.1, LASP1NB, PKD1P5, TMEM266, RCSD1, SF3B3,
RP13-383K5.4, AC027682.1, RP1-3E10.2, EXOC3L4, DLX6, RP13-39P12.2, RP4-800G7.2, HTATSF1P2, TMED10P2, GLTPD2, SLC22A20P, PLPP2, SIAE, AC013268.3, RP11-65E22.2, RP11-603B24.2, AQP7P1, RP11-570P14.1, MTND5P19, NPTX1, DCAF13P1, SPIDR, PCDHGA11, LEMD2, PPM1J
